# BARHL2 (BarH like homeobox 2)

Organism: Homo sapiens
Source: DoRothEA, low-confidence levels D and E
Confidence scale: A (highest, curated) to E (lowest, predicted from motifs or co-expression)

Confidence E, positive mode of regulation (591):
A2ML1, AADACL3, ABCA10, ABCB11, ABCC9, ABHD16B, ABR, ACSL1, ACTL9, ACTR8, ACTRT2, ADAD1, ADAM2, ADAM28, ADAM30, ADAMTS19, ADGRL2, ADPRHL1, AFF3, AFG1L, AGXT2, ALKBH1, ALPI, AMY1B, ANAPC7,
ANKRD42, ANXA2, APOA4, APOF, ARHGAP19, ARHGAP32, ARL14EPL, ARL6IP1, ARMC2, ARMCX5, ASAP2, ASB14, ASGR1, ASXL1, ATAD2, ATF4, ATL3, ATOH1, ATP2A2, ATP4B, AVP, BACE1, BANF2, BARHL1, BATF3,
BAZ2B, BBOX1, BCAR3, BEST3, BHLHE22, BKGD, BLOC1S1, BLTP3A, BNIP3L, BORCS7, BPIFA1, BRMS1, C10orf90, C16orf54, C16orf78, C1orf94, C1QB, C2orf80, CACNA1H, CACNG2, CAMK2D, CAPS2, CASP8, CAVIN2, CBS,
CBY2, CCDC70, CCDC83, CCDC85C, CCER1, CCN3, CDAN1, CDX2, CELF3, CERKL, CETN1, CFHR5, CGRRF1, CHD3, CHLSN, CHORDC1, CHSY1, CHURC1-FNTB, CIAO3, CIITA, CIMIP1, CIMIP4, CIP2A, CLEC2A, CLRN1,
CMPK2, CNPY1, COL2A1, COL6A3, COLGALT2, COMMD6, COQ6, COXFA4L2, CPN1, CPNE1, CPSF7, CRH, CRK, CSF2RA, CSN1S1, CSN3, CST9L, CSTF3, CTBP2, CYCS, CYLC1, CYLC2, CYP2C19, DAO, DDX4,
DEFB119, DEFB123, DEFB132, DEFB135, DERL3, DHCR24, DHDH, DLG3, DMRT1, DMRTB1, DMRTC2, DNAAF1, DNAJB8, DOK2, DRC1, DTNB, DYM, DYNLRB1, ECT2L, EDRF1, EFCAB11, EFCAB12, EFCAB6, EGR4, EIF3B,
EIF3E, EPB41, EPB41L3, ERMARD, EXD2, EXOSC1, EXOSC7, EXOSC9, EXPH5, F9, FAF2, FAM107A, FAM169A, FAM181A, FAM181B, FASTKD3, FAT4, FBLN5, FBP2, FBXO15, FBXO24, FCHSD1, FEM1B, FEZF2, FGF1,
FKBP4, FMR1, FOXA1, FOXA2, FOXG1, FRAS1, FRMD3, FSCB, FSHB, FSIP2, FSTL5, FUT5, FZD3, GAB3, GABRA6, GABRB2, GABRG2, GAD2, GARIN3, GARIN5B, GARIN6, GART, GAS2L1, GFRA1, GFRA3,
GGT1, GGTLC1, GGTLC2, GH2, GK2, GLI3, GNG10, GNG13, GNPDA2, GPC5, GPR6, GPRASP2, GREB1, GRIA2, GRM4, GSDME, GSTA3, GUCA1A, H2BC15, HAO1, HAT1, HCRT, HDAC6, HDGFL1, HECTD1,
HMGB1, HMGB2, HNRNPL, HOXB13, HOXC11, HOXC13, HOXD13, HPCAL1, HS2ST1, HSF1, HSP90AB1, HTR2C, HTR5A, IFT22, IGFBP1, IGFL3, IGSF6, IL17D, IL1R2, IL3, INKA2, IQCF3, IRGC, ITIH5, ITLN2,
KASH5, KATNAL2, KCNC1, KCNK10, KCNK6, KGD4, KHK, KIDINS220, KIF23, KIF2B, KLHL24, KMT2E, KRI1, KRT34, KRT82, KRTAP1-5, KRTAP3-2, KRTAP4-12, KRTAP4-6, KRTAP4-7, KRTAP4-8, KRTAP4-9, KRTAP9-4, L3MBTL2, LAMP3,
LATS1, LCE1A, LCE1E, LCE2A, LCE3D, LCE5A, LCP1, LHX1, LHX3, LIN9, LINC03043, LMAN1L, LONP2, LONRF2, LPO, LPXN, LRCH1, LRCH2, LRRC10, LRRC61, LRRC75A, LRTM2, LTBP1, LTBP3, MAPK9,
MBL2, MCF2L2, MECOM, MED17, MEIS3, MFF, MGA, MICU1, MIPOL1, MLH3, MRTFA, MS4A12, MS4A3, MTMR10, MTRF1L, MYCBP, MYH14, MYL1, MYOD1, N4BP2L2, NAV2, NBPF15, NDRG1, NDUFV2, NETO2,
NEUROD1, NEUROD6, NFATC4, NHS, NKX2-2, NLRP12, NLRP9, NMNAT2, NOCT, NPEPPS, NR2E1, NRAS, NRCAM, NUP214, NUP42, NXPH1, ODAM, OFD1, OPALIN, OR2B2, OTOP2, OTOP3, OTOS, OTX2, PACRGL,
PADI3, PAG1, PALLD, PAN3, PAQR3, PARP14, PAX2, PAX3, PBX1, PCDH8, PCDHA10, PCDHAC1, PCNA, PDCL2, PDE11A, PDE4A, PDE4D, PDHA2, PDHX, PDYN, PGK2, PHF7, PMCH, PNPLA1, POC1B,
POLE2, POMGNT1, POU3F4, POU4F3, PPHLN1, PPP1R17, PPP1R2C, PPP6R1, PRKAR1A, PRMT7, PRND, PRODH2, PRR35, PRR9, PSG5, PSMD6, PTCH1, PTGER2, PTGR3, PTH, PTPN3, PTPRF, PTTG2, PYROXD1, QKI,
QRFPR, RAB43, RAD17, RAF1, RARA, RBFOX1, RBM46, RGS5, RILP, RIMS1, RIT2, RNF111, RNF113B, RNF24, ROBO4, RPL10L, RPL36A, RPL7L1, RPRD2, RPS15A, RPS4X, RRAGC, RRM2, RSPH6A, RTN1,
RUSC1, SAA2-SAA4, SALL3, SASH1, SEC24D, SELENOF, SEMA3E, SEMG1, SEMG2, SEPHS1, SEPTIN9, SERPINA10, SERPINA11, SERPINA7, SGPP2, SGTB, SIM1, SIVA1, SIX2, SIX6, SLC14A1, SLC17A6, SLC19A2, SLC22A15, SLC22A6,
SLC2A11, SLC2A2, SLC32A1, SLC38A6, SLC39A12, SLC5A6, SLC67A2, SLCO6A1, SLITRK6, SMG1, SMIM19, SMPD1, SMR3B, SNCB, SNX27, SOCS2, SOHLH1, SORBS2, SOX10, SOX6, SPACA1, SPACA4, SPACA7, SPAG9, SPATA16,
SPATA3, SPATA31D1, SPEM1, SPIRE2, SPMIP9, SPOCD1, SPPL2C, SPRR2B, SPZ1, SRP14, SRP72, STAG2, STATH, STK35, STMN1, STT3A, SUCLG2, SYCE1L, SYN2, SYNE2, SYNGR4, SYNRG, TAF1D, TAS2R46, TBC1D1,
TBC1D21, TBL2, TBPL1, TBR1, TDP1, TECTB, TENM3, TEP1, TEX44, TEX46, TEX55, TFAP2C, TGIF2, TIA1, TIMM21, TIPARP, TKTL2, TMC4, TMEM131, TMEM207, TMEM219, TMIGD1, TMPRSS11F, TMPRSS3, TPR,
TRIM6, TRIM6-TRIM34, TRIP11, TRMT10B, TRPM7, TSBP1, TSC1, TTC3, TUBA3C, TWF1, UBE2E2, UBE2H, UBE2V2, UBR4, UGT2B10, UGT2B15, UGT3A1, UMOD, UNC13B, UNC93A, UNCX, UQCRB, USP28, USP32, USP48,
USP8, UTP18, WDR44, WDR5B, WNT2, WWC1, XKR7, XPA, XXYLT1, YAP1, YIPF3, YIPF4, YY1AP1, ZDBF2, ZDHHC16, ZDHHC3, ZDHHC7, ZFP91, ZFR, ZFYVE16, ZIC1, ZIC2, ZIC3, ZIC4, ZIC5,
ZMYM6, ZNF117, ZNF175, ZNF273, ZNF335, ZNF562, ZNF582, ZNF608, ZNF658, ZNF671, ZNF81, ZNRF4, ZP2, ZPBP, ZSCAN32, ZZZ3
